GO term: cell fate determination
Species: Drosophila melanogaster
Database: Gene Ontology annotations
Description: The cellular developmental process involved in cell fate commitment that occurs after cell fate specification, in which a cell is irreversibly committed to a cellular developmental fate which is heritable on cell division.
Identifier: GO:0001709
Parent terms: is a cellular developmental process; part of cell fate commitment
Child terms with annotated genes: ectodermal cell fate determination (2); pole cell fate determination (4); neuroblast fate determination (27); ganglion mother cell fate determination (7); glial cell fate determination (3); epithelial cell fate determination, open tracheal system (3); endodermal cell fate determination (1); mesodermal cell fate determination (3); muscle cell fate determination (5); oocyte fate determination (34); asymmetric protein localization involved in cell fate determination (18); neuron fate determination (9); stem cell fate determination (1); cell fate determination involved in pattern specification (23); cardiac cell fate determination (3)
Aspect: biological process
Evidence codes: IEA electronic annotation; IGI genetic interaction; IMP mutant phenotype; TAS traceable author statement

Genes annotated directly (13):
- aop (anterior open): involved in, IMP PMID:11937027
- tum (tumbleweed): involved in, IMP PMID:20516152
- DCTN1-p150 (Dynactin 1, p150 subunit): involved in, IMP PMID:9108366
- pav (pavarotti): involved in, IMP PMID:20516152
- arm (armadillo): involved in, IMP PMID:20516152
- Ubx (Ultrabithorax): involved in, IGI with Asx PMID:19956620; IMP PMID:19956620
- Asx (Additional sex combs): involved in, IGI with Ubx PMID:19956620
- esg (escargot): involved in, IMP PMID:8620833
- byn (brachyenteron): involved in, TAS PMID:10512197
- Ras85D (Ras oncogene at 85D): involved in, IMP PMID:21858158
- lab (labial): involved in, TAS PMID:14642751
- msi (musashi): involved in, TAS PMID:15018932
- Su(H) (Suppressor of Hairless): involved in, TAS PMID:15018932

Genes annotated directly: involved in, IEA (6):
run, l(1)sc, RunxB, RunxA, lz, sc

Further genes annotated to more specific terms (117):
14-3-3epsilon, 14-3-3zeta, abd-A, ac, AGO1, alpha-Spec, amos, amx, Ankle2, aPKC, ase, ato, aurA, baz, BicD, BobA, bora, brat, cas, cato, CG9849, chm, cpa, CtBP, Cul3,
Cul5, CycE, da, dap, Dcr-1, Delta, Dhc64C, dlg1, Dr, drosha, E(spl)m8-HLH, Egfr, egl, egr, en, enc, fand, Fmr1, fz, Galphai, gcl, gcm, grh, H, hb,
hdm, Hey, hkb, how, htl, hts, ind, insc, inv, jar, Klp10A, Klp98A, klu, Kr, kuz, l(2)gl, Lis-1, mam, mei-41, mei-9, mid, mio, mira, mus301, mus312,
N, neur, nudE, nuf, numb, okr, pan, par-1, pasha, Patronin, phyl, pins, piwi, pnr, pros, Pten, Rab11, rho, S, Sara, sens, shot, slou, Sos, spen,
spi, spn-A, spn-B, spn-D, spn-E, stau, stumps, svp, Tom, tor, Traf4, trh, tsl, tsu, tup, uif, vnd
